embryonic camera-type eye development
Macaca mulatta, Gene Ontology annotations

The process occurring during the embryonic phase whose specific outcome is the progression of the eye over time, from its formation to the mature structure.

Identifier: GO:0031076
Synonyms: embryonic eye development
Parent terms: is a camera-type eye development; is a embryonic organ development
Child terms with annotated genes: embryonic camera-type eye morphogenesis (12)
Aspect: biological process
Evidence codes: IEA electronic annotation

Genes annotated directly (1):
- ALDH1A3 (aldehyde dehydrogenase 1 family member A3): involved in, IEA

Further genes annotated to more specific terms (12):
FOXF2, FZD5, HIPK1, HIPK2, KDM2B, PHACTR4, PROX1, SIX3, SOX11, STRA6, TBX2, TH
